Organism: Mus musculus
Source: MSigDB 2026.2.Mm, GO biological process

Members (29):
Tafa4 Grm1 C3 Trpv1 Ccn3 Atpsckmt Nmu Grin2d Grm3 Acp3 Fabp5 Nmur2 Il10ra Smr2l Mgll Adora1 Tmem100 Ccl3 Gpr171 Tac1 Pirt Smr2 Tac4 Zfhx2 Il10
Smr3a Mrgprx1 Spx Grm5

Set: GOBP_REGULATION_OF_SENSORY_PERCEPTION
regulation of sensory perception
Exact source: GO:0051931
